Organism: Homo sapiens
Source: LncTarD

Positively regulated targets (4):
- CFAP251 (cilia and flagella associated protein 251): Osteosarcoma, interact with protein, cell proliferation(+);cell migration(+); PMID 31225659
- FASLG (Fas ligand): Hepatocellular carcinoma, interact with protein, cell viability(+);cell proliferation(+);cell migration(+);cell invasion(+);self-renewal(+);tumorigenesis(+); PMID 32128906
- STAT3 (signal transducer and activator of transcription 3): Retinoblastoma, ceRNA(miR-769-5p), tumor growth(+);cell proliferation(+);colony formation(+);cell migration(+);cell invasion(+); PMID 32369777
- AKT1 (AKT serine/threonine kinase 1): Lung adenocarcinoma, ceRNA(miR-615-5p), cell proliferation(+);apoptosis process(-);cell metastasis(+); PMID 30556874

Negatively regulated targets (1):
- miR-214-3p: Colorectal cancer, sponge, cell proliferation(+);cell migration(+);cell invasion(+); PMID 31858541

Regulator (lncRNA or gene): LINC00324 (long independently transcribed non-coding RNA 324)
